Relations of Homo sapiens GARIN6 in curated interaction databases, through Pathway Commons

GARIN6 interacts with BANP (IntAct/BioGRID) [PMID 25416956]; CYSRT1 (IntAct/BioGRID) [PMID 32296183]; DNAJB9 (IntAct/BioGRID) [PMID 21988832]; FHL3 (IntAct/BioGRID) [PMID 25416956]; FHL5 (IntAct/BioGRID) [PMID 32296183]; KRT31 (IntAct/BioGRID) [PMID 25416956, 32296183]; KRT34 (IntAct/BioGRID) [PMID 32296183]; KRT40 (IntAct/BioGRID) [PMID 25416956]; KRTAP1-1 (IntAct/BioGRID) [PMID 32296183]; KRTAP10-8 (IntAct/BioGRID) [PMID 32296183]; KRTAP3-2 (IntAct/BioGRID) [PMID 32296183]; NBPF19 (BioGRID) [PMID 32296183]; NOTCH2NLA (IntAct/BioGRID) [PMID 25416956, 32296183]; NOTCH2NLC (IntAct) [PMID 32296183]; P4HB (IntAct/BioGRID) [PMID 32296183]; PDLIM7 (IntAct/BioGRID) [PMID 32296183]; RAB14 (IntAct/BioGRID) [PMID 32296183]; RAB2A (IntAct/BioGRID/HPRD) [PMID 16189514, 25416956, 32296183]; RAB2B (IntAct/BioGRID) [PMID 25416956, 32296183]; RAB4A (IntAct/BioGRID) [PMID 32296183]; RAB4B (IntAct/BioGRID) [PMID 32296183].